HIPK2 (Homo sapiens): relations recorded in MSigDB transcription factor motif sets

HIPK2 has its expression controlled by AR; ESR1; ESRRA; TFCP2.